Disease: Seckel syndrome 4
Species: Rattus norvegicus
Database: Alliance of Genome Resources disease annotations
Description: A Seckel syndrome that has material basis in homozygous mutation in the CENPJ gene on chromosome 13q12.
Identifier: DOID:0070010
Synonyms: SCKL4
Parent terms: is a Seckel syndrome; is a intellectual disability; is a microcephaly; is a Fetal Growth Retardation; is a Dwarfism
Evidence codes: IEA electronic annotation

Associated genes (1):
- Cpap (centrosome assembly and centriole elongation protein): implicated via orthology, IEA based on CPAP (Hsa)
